positive regulation of translational initiation
Danio rerio, Gene Ontology annotations

Any process that activates or increases the frequency, rate or extent of translational initiation.

Identifier: GO:0045948
Synonyms: up regulation of translational initiation; up-regulation of translational initiation; upregulation of translational initiation
Parent terms: is a regulation of translational initiation; is a positive regulation of translation
Regulates: positively regulates translational initiation
Child terms with annotated genes: positive regulation of cytoplasmic translational initiation (1)
Aspect: biological process
Evidence codes: IBA biological aspect of ancestor; IEA electronic annotation; ISS sequence or structural similarity

Genes annotated directly (3):
- dazl (deleted in azoospermia like): involved in, IBA
- dhx29 (DExH-box helicase 29): involved in, IEA
- zgc:103482 (zgc:103482): involved in, IBA

Shown not to apply (1):
- ythdf2 (YTH N6-methyladenosine RNA binding protein F2): involved in, ISS

Further genes annotated to more specific terms (1):
- mettl3 (methyltransferase like 3)
